Transcription factor: H2AZ1 (H2A.Z variant histone 1) (part 2 of 4)
Species: Homo sapiens
Database: TFLink, small- and large-scale evidence

Targets, continued:
ECT2, EDA, EDAR, EDC3, EDC4, EDEM1, EDEM3, EDF1, EDIL3, EDN1, EDN2, EDNRA, EDRF1, EEA1, EED, EEF1A1, EEF1A2, EEF1AKMT1, EEF1AKMT2, EEF1AKMT3, EEF1AKMT4, EEF1AKMT4-ECE2, EEF1B2, EEF1D, EEF1E1,
EEF1E1-BLOC1S5, EEF1G, EEF2, EEF2K, EEF2KMT, EEFSEC, EEIG1, EEIG2, EEPD1, EFCAB10, EFCAB11, EFCAB13, EFCAB14, EFCAB3, EFCAB5, EFCAB6, EFCAB7, EFHB, EFHC1, EFHD1, EFL1, EFNA1, EFNA3, EFNA4, EFNA5,
EFNB1, EFNB2, EFR3A, EFR3B, EFTUD2, EGF, EGFL7, EGFLAM, EGFR, EGLN2, EGLN3, EGR1, EGR2, EGR3, EGR4, EHBP1, EHD1, EHD2, EHD3, EHF, EHHADH, EHMT2, EI24, EID1, EID2,
EID2B, EIF1, EIF1AD, EIF1AX, EIF1B, EIF2A, EIF2AK1, EIF2AK2, EIF2AK3, EIF2AK4, EIF2B2, EIF2B3, EIF2B4, EIF2B5, EIF2D, EIF2S1, EIF2S3, EIF3A, EIF3B, EIF3E, EIF3F, EIF3G, EIF3H, EIF3I, EIF3J,
EIF3K, EIF3L, EIF3M, EIF4A1, EIF4A2, EIF4A3, EIF4B, EIF4E, EIF4E2, EIF4E3, EIF4EBP1, EIF4EBP2, EIF4ENIF1, EIF4G1, EIF4G3, EIF4H, EIF5A, EIF5A2, EIF5B, EIF6, EIPR1, ELAC1, ELAC2, ELANE, ELAPOR1,
ELAPOR2, ELAVL1, ELF1, ELF2, ELF3, ELF4, ELF5, ELFN2, ELK1, ELK3, ELK4, ELL, ELL2, ELL3, ELMO1, ELMO2, ELMO3, ELMOD1, ELMOD2, ELMOD3, ELN, ELOA, ELOA2, ELOA3DP, ELOB,
ELOC, ELOF1, ELOVL1, ELOVL3, ELOVL5, ELOVL6, ELOVL7, ELP1, ELP2, ELP3, ELP4, ELP5, ELP6, ELSPBP1, EMB, EMC1, EMC10, EMC2, EMC3, EMC4, EMC6, EMC7, EMC8, EMC9, EMCN,
EME1, EME2, EMG1, EMID1, EMILIN2, EML1, EML2, EML3, EML4, EML5, EML6, EMP1, EMP2, EMP3, EMSY, EMX1, EMX2, EN2, ENAH, ENAM, ENC1, ENDOG, ENDOU, ENDOV, ENGASE,
ENHO, ENKD1, ENKUR, ENO1, ENO3, ENO4, ENOPH1, ENOSF1, ENPP1, ENPP2, ENPP3, ENPP4, ENPP5, ENSA, ENTHD1, ENTPD1, ENTPD4, ENTPD5, ENTPD6, ENTPD7, ENTPD8, ENTR1, ENTREP1, ENTREP2, ENTREP3,
ENY2, EOGT, EOLA1, EOMES, EP300, EP400, EP400P1, EPAS1, EPB41, EPB41L1, EPB41L2, EPB41L4A, EPB41L4B, EPB41L5, EPB42, EPC1, EPC2, EPCAM, EPDR1, EPG5, EPHA1, EPHA10, EPHA2, EPHA4, EPHA6,
EPHB1, EPHB2, EPHB3, EPHB4, EPHB6, EPHX1, EPHX2, EPHX4, EPM2A, EPM2AIP1, EPN3, EPOP, EPOR, EPPK1, EPRS1, EPS15, EPS15L1, EPS8, EPS8L1, EPS8L2, EPSTI1, ERAL1, ERAP1, ERAP2, ERBB2,
ERBB3, ERBB4, ERBIN, ERC1, ERCC1, ERCC2, ERCC3, ERCC4, ERCC5, ERCC6, ERCC6L, ERCC6L2, ERCC8, ERF, ERFE, ERG28, ERGIC1, ERGIC2, ERGIC3, ERH, ERI1, ERI2, ERI3, ERICH1, ERICH5,
ERICH6, ERLIN1, ERLIN2, ERMAP, ERMARD, ERMN, ERMP1, ERN1, ERO1A, ERO1B, ERP27, ERP29, ERP44, ERRFI1, ERV3-1, ERVK3-1, ERVMER34-1, ERVW-1, ESAM, ESCO1, ESCO2, ESD, ESF1, ESPL1, ESPN,
ESPNL, ESR2, ESRP1, ESRP2, ESRRA, ESRRB, ESS2, ESYT1, ESYT2, ETAA1, ETF1, ETFA, ETFB, ETFBKMT, ETFDH, ETFRF1, ETHE1, ETNK1, ETNK2, ETS1, ETS2, ETV1, ETV2, ETV3, ETV4,
ETV5, ETV6, ETV7, EVA1A, EVA1B, EVA1C, EVI5, EVI5L, EVL, EVPL, EVX1, EWSR1, EXD1, EXD2, EXD3, EXO1, EXOC1, EXOC2, EXOC3, EXOC3L4, EXOC4, EXOC5, EXOC6, EXOC6B, EXOC7,
EXOC8, EXOG, EXOSC1, EXOSC10, EXOSC2, EXOSC3, EXOSC4, EXOSC5, EXOSC6, EXOSC7, EXOSC8, EXOSC9, EXPH5, EXT1, EXT2, EXTL1, EXTL2, EXTL3, EYA2, EYA3, EYA4, EYS, EZH1, EZH2, EZHIP,
EZR, F10, F11, F11R, F12, F2, F2R, F2RL1, F2RL2, F3, F5, FA2H, FAABTP, FAAH, FAAH2, FAAP100, FAAP20, FAAP24, FABP12, FABP4, FABP5, FABP6, FABP9, FADD, FADS1,
FADS2, FADS6, FAF1, FAF2, FAH, FAHD1, FAHD2A, FAHD2B, FAIM, FAM107A, FAM107B, FAM110A, FAM110C, FAM111A, FAM111B, FAM114A2, FAM117A, FAM117B, FAM120A, FAM120AOS, FAM120B, FAM120C, FAM124A, FAM131C, FAM133B,
FAM135A, FAM13A, FAM13B, FAM13C, FAM149A, FAM149B1, FAM151B, FAM153A, FAM156A, FAM161A, FAM161B, FAM162A, FAM167A, FAM168A, FAM168B, FAM169A, FAM171A1, FAM171A2, FAM171B, FAM174A, FAM174C, FAM177A1, FAM177B, FAM178B, FAM182B,
FAM184A, FAM185A, FAM186A, FAM187A, FAM193B, FAM199X, FAM204A, FAM20A, FAM20B, FAM20C, FAM216A, FAM217B, FAM218A, FAM219A, FAM219B, FAM220A, FAM221A, FAM221B, FAM222A, FAM222B, FAM227B, FAM228B, FAM229B, FAM234A, FAM234B,
FAM241A, FAM241B, FAM24B, FAM25A, FAM25C, FAM25G, FAM32A, FAM3A, FAM3C, FAM43A, FAM47E, FAM50A, FAM50B, FAM53A, FAM53B, FAM53C, FAM76A, FAM76B, FAM78B, FAM81A, FAM81B, FAM86B1, FAM86B2, FAM86C1P, FAM89A,
FAM89B, FAM8A1, FAM91A1, FAN1, FANCA, FANCB, FANCC, FANCE, FANCG, FANCI, FANCL, FANCM, FANK1, FAP, FAR1, FAR2, FARP1, FARP2, FARS2, FAS, FASTK, FASTKD1, FASTKD2, FASTKD3, FASTKD4,
FASTKD5, FAT2, FAT3, FAT4, FAU, FBF1, FBH1, FBL, FBLIM1, FBLN1, FBLN5, FBN2, FBN3, FBRS, FBRSL1, FBXL12, FBXL13, FBXL14, FBXL15, FBXL16, FBXL17, FBXL18, FBXL19, FBXL2, FBXL20,
FBXL3, FBXL4, FBXL5, FBXL6, FBXL8, FBXL9P, FBXO11, FBXO15, FBXO16, FBXO17, FBXO2, FBXO21, FBXO22, FBXO24, FBXO25, FBXO27, FBXO28, FBXO3, FBXO30, FBXO33, FBXO34, FBXO36, FBXO38, FBXO4, FBXO41,
FBXO42, FBXO44, FBXO45, FBXO46, FBXO48, FBXO5, FBXO6, FBXO7, FBXO8, FBXO9, FBXW11, FBXW2, FBXW4, FBXW5, FBXW7, FBXW8, FBXW9, FCAR, FCF1, FCGR2A, FCGRT, FCHO1, FCHO2, FCHSD1, FCHSD2,
FCRL2, FCRL3, FCRLB, FCSK, FDFT1, FDPS, FDX1, FDX2, FDXACB1, FDXR, FECH, FEM1A, FEM1B, FEM1C, FEN1, FER, FER1L5, FERMT1, FERMT2, FERRY3, FEZ1, FEZ2, FGD1, FGD3, FGD4,
FGD6, FGF1, FGF14, FGF2, FGF20, FGF22, FGF7, FGF8, FGF9, FGFBP1, FGFBP2, FGFBP3, FGFR1, FGFR1OP2, FGFR2, FGFR4, FGFRL1, FGG, FGGY, FGL1, FH, FHAD1, FHDC1, FHIP1A, FHIP1B,
FHIP2A, FHIP2B, FHIT, FHL1, FHL2, FHL3, FHOD1, FHOD3, FIBCD1, FIBP, FICD, FIG4, FILIP1, FIP1L1, FIRRM, FIS1, FITM2, FIZ1, FJX1, FKBP10, FKBP14, FKBP15, FKBP1A, FKBP1B, FKBP2,
FKBP3, FKBP4, FKBP5, FKBP7, FKBP8, FKBPL, FKRP, FKSG49, FKTN, FLAD1, FLCN, FLI1, FLII, FLNA, FLNB, FLNC, FLOT2, FLRT3, FLT3, FLT3LG, FLVCR1, FLVCR2, FLYWCH1, FLYWCH2, FMC1,
FMN1, FMNL1, FMNL3, FMO3, FMO4, FMO5, FMOD, FMR1, FN1, FN3K, FN3KRP, FNBP1, FNBP1L, FNBP4, FNDC1, FNDC10, FNDC11, FNDC3A, FNDC3B, FNDC4, FNDC5, FNDC7, FNIP1, FNIP2, FNTA,
FNTB, FOCAD, FOLR1, FOS, FOSB, FOSL2, FOXA1, FOXA2, FOXC1, FOXD1, FOXD3, FOXF1, FOXH1, FOXJ1, FOXJ2, FOXJ3, FOXK1, FOXK2, FOXL1, FOXM1, FOXN2, FOXN3, FOXN4, FOXO1, FOXO3,
FOXO4, FOXO6, FOXP1, FOXP2, FOXP4, FOXQ1, FOXRED1, FOXS1, FPGS, FPGT, FPR1, FPR2, FRA10AC1, FRAS1, FRAT1, FRAT2, FREM2, FREM3, FRG1, FRK, FRMD3, FRMD4A, FRMD4B, FRMD5, FRMD6,
FRMD8, FRMPD1, FRMPD2, FRRS1, FRS2, FRS3, FRY, FRYL, FSAF1, FSCN1, FSCN2, FSD1, FSD1L, FSD2, FSIP1, FST, FSTL1, FSTL3, FSTL4, FSTL5, FTCD, FTCDNL1, FTH1, FTO, FTSJ1,
FTSJ3, FUBP1, FUBP3, FUCA1, FUCA2, FUNDC1, FURIN, FUS, FUT2, FUT3, FUT4, FUT6, FUT8, FUZ, FXN, FXR1, FXR2, FXYD2, FXYD3, FXYD4, FXYD5, FXYD6, FXYD7, FYCO1, FYN,
FYRD1, FYTTD1, FZD1, FZD2, FZD3, FZD4, FZD5, FZD6, FZD7, FZD8, FZD9, FZR1, G2E3, G3BP1, G3BP2, G6PC2, G6PC3, G6PD, GAA, GAB1, GAB2, GAB3, GABARAP, GABARAPL1, GABARAPL2,
GABBR1, GABBR2, GABPA, GABPB1, GABPB2, GABRA3, GABRE, GABRQ, GAD1, GADD45G, GADD45GIP1, GADL1, GAK, GAL, GAL3ST1, GAL3ST3, GALE, GALK1, GALK2, GALM, GALNS, GALNT1, GALNT10, GALNT11, GALNT12,
GALNT13, GALNT14, GALNT18, GALNT2, GALNT3, GALNT4, GALNT5, GALNT6, GALNT7, GALNT8, GALNT9, GALT, GAMT, GAN, GANC, GAP43, GAPDH, GAPVD1, GAR1, GAREM1, GAREM2, GARIN1B, GARIN2, GARIN5A, GARNL3,
GARRE1, GARS1, GART, GAS1, GAS2, GAS2L1, GAS2L3, GAS6, GAS7, GASK1A, GASK1B, GATA3, GATA4, GATA6, GATAD1, GATAD2A, GATAD2B, GATB, GATC, GATM, GBA1, GBA2, GBE1, GBF1, GBP2,
GBP3, GBP5, GBP7, GBX1, GBX2, GCA, GCC1, GCC2, GCDH, GCFC2, GCGR, GCH1, GCHFR, GCK, GCLC, GCLM, GCN1, GCNT1, GCNT2, GCNT3, GCSH, GDA, GDAP1, GDAP2, GDE1,
GDF11, GDF15, GDF3, GDF5, GDF5-AS1, GDF9, GDI2, GDPD1, GDPD4, GDPD5, GDPGP1, GEM, GEMIN2, GEMIN4, GEMIN5, GEMIN6, GEMIN7, GEN1, GET1, GET3, GET4, GFAP, GFER, GFI1, GFI1B,
GFM1, GFM2, GFOD1, GFOD2, GFPT1, GFPT2, GFRA2, GFUS, GFY, GGA1, GGA3, GGACT, GGCT, GGCX, GGH, GGN, GGNBP2, GGPS1, GGT1, GGT7, GH1, GH2, GHDC, GHITM, GHRHR,
GID4, GID8, GIGYF2, GIMAP4, GIN1, GINM1, GINS1, GINS2, GINS3, GINS4, GIPC1, GIPC2, GIPR, GIT1, GIT2, GJA1, GJA3, GJA5, GJB2, GJB3, GJB5, GJC1, GJC3, GJE1, GK,
GK5, GKAP1, GLA, GLB1, GLB1L, GLB1L2, GLCCI1, GLCE, GLDC, GLE1, GLG1, GLI1, GLI2, GLI4, GLIPR1, GLIPR1L1, GLIPR1L2, GLIPR2, GLIS1, GLIS2, GLIS3, GLMN, GLMP, GLO1, GLOD4,
GLOD5, GLRA3, GLRB, GLRX, GLRX2, GLRX5, GLS, GLT8D1, GLT8D2, GLTP, GLUD1, GLUL, GLYATL1, GLYCTK, GLYR1, GM2A, GMCL1, GMDS, GMEB1, GMEB2, GMFB, GMIP, GMNC, GMNN, GMPPA,
GMPPB, GMPR, GMPR2, GMPS, GNA11, GNA12, GNA13, GNA15, GNAI1, GNAI2, GNAI3, GNAL, GNAO1, GNAQ, GNAS, GNAT1, GNAT2, GNAT3, GNAZ, GNB1, GNB1L, GNB2, GNB4, GNB5, GNE,
GNG10, GNG12, GNG2, GNG4, GNG5, GNG7, GNGT2, GNL1, GNL2, GNL3, GNL3L, GNLY, GNMT, GNPAT, GNPDA1, GNPDA2, GNPNAT1, GNPTAB, GNPTG, GNS, GOLGA1, GOLGA2, GOLGA3, GOLGA4, GOLGA5,
GOLGA6L2, GOLGA7, GOLGA7B, GOLGA8A, GOLGA8B, GOLGB1, GOLIM4, GOLM1, GOLM2, GOLPH3L, GOLT1A, GOLT1B, GON4L, GON7, GOPC, GORAB, GORASP1, GORASP2, GOSR1, GOSR2, GOT1, GOT2, GPAA1, GPALPP1, GPAM,
GPAT3, GPAT4, GPATCH11, GPATCH2, GPATCH2L, GPATCH3, GPATCH4, GPATCH8, GPBP1, GPBP1L1, GPC1, GPC2, GPC3, GPC4, GPC5, GPCPD1, GPD1, GPD1L, GPD2, GPER1, GPHN, GPHRA, GPHRB, GPI, GPLD1,
GPM6A, GPN1, GPN2, GPN3, GPNMB, GPR107, GPR108, GPR137, GPR137B, GPR137C, GPR143, GPR148, GPR149, GPR153, GPR155, GPR156, GPR157, GPR158, GPR160, GPR161, GPR162, GPR17, GPR173, GPR176, GPR180,
GPR183, GPR19, GPR20, GPR21, GPR3, GPR37, GPR37L1, GPR39, GPR63, GPR78, GPR87, GPRC5B, GPRC5C, GPRC6A, GPRIN1, GPRIN3, GPS2, GPSM1, GPSM2, GPT2, GPX1, GPX5, GPX6, GPX8, GRAMD1A,
GRAMD1B, GRAMD1C, GRAMD2B, GRAMD4, GRAP2, GRB10, GRB14, GRB2, GRB7, GREB1, GREB1L, GRHL1, GRHL2, GRHL3, GRHPR, GRIA2, GRIA4, GRID1, GRID2, GRIFIN, GRIK2, GRIK4, GRIK5, GRIN1, GRIN2A,
GRIN2B, GRIN2C, GRIN2D, GRINA, GRIPAP1, GRK2, GRK3, GRK4, GRK5, GRK6, GRM3, GRM4, GRM5, GRM8, GRN, GRPEL1, GRPEL2, GRPR, GRSF1, GRTP1, GRWD1, GSAP, GSDMA, GSDMC, GSDMD,
GSE1, GSG1, GSK3A, GSK3B, GSKIP, GSN, GSPT1, GSR, GSS, GSTA1, GSTA2, GSTA3, GSTA4, GSTCD, GSTK1, GSTM2, GSTM4, GSTO1, GSTO2, GSTP1, GSTZ1, GTF2A1, GTF2A2, GTF2B, GTF2E1,
GTF2E2, GTF2F1, GTF2F2, GTF2H1, GTF2H2C, GTF2H4, GTF2H5, GTF2I, GTF2IRD1, GTF3A, GTF3C1, GTF3C2, GTF3C3, GTF3C4, GTF3C5, GTF3C6, GTPBP1, GTPBP10, GTPBP2, GTPBP3, GTPBP8, GTSE1, GTSF1, GUCA1C, GUCD1,
GUCY1B1, GUCY2D, GUF1, GUK1, GULP1, GUSB, GVQW3, GXYLT1, GXYLT2, GYG1, GYS1, GZF1, H1-10, H1-2, H1-4, H1-7, H2AC11, H2AC14, H2AC21, H2AC25, H2AC4, H2AC7, H2AJ, H2AX, H2AZ1,
H2AZ2, H2BC13, H2BC14, H2BC26, H2BC4, H3-3A, H3C1, H4C1, H6PD, HAAO, HABP2, HABP4, HACD1, HACD2, HACD3, HACE1, HACL1, HACL2, HADH, HADHA, HADHB, HAGH, HAGHL, HAND1, HAO2,
HAP1, HAPLN1, HAPLN2, HAPLN3, HARBI1, HARS1, HARS2, HAS3, HASPIN, HAT1, HAUS1, HAUS2, HAUS3, HAUS5, HAUS6, HAUS7, HAUS8, HAVCR1, HAVCR2, HAX1, HBA1, HBB, HBE1, HBEGF, HBG2,
HBP1, HBS1L, HCCS, HCFC1, HCFC1R1, HCFC2, HCN2, HCN3, HCRTR1, HDAC1, HDAC11, HDAC2, HDAC3, HDAC4, HDAC5, HDAC6, HDAC7, HDAC8, HDAC9, HDC, HDDC2, HDDC3, HDGF, HDGFL2, HDHD2,
HDHD3, HDHD5, HDIP1, HDLBP, HEATR1, HEATR3, HEATR4, HEATR5A, HEATR5B, HEATR6, HEBP1, HEBP2, HECA, HECTD1, HECTD2, HECTD3, HECTD4, HECW1, HECW2, HEG1, HELB, HELLS, HELQ, HELT, HELZ,
HELZ2, HEMGN, HEMK1, HEMK2, HEPACAM2, HERC1, HERC3, HERC4, HERC5, HERC6, HERPUD1, HERPUD2, HES1, HES2, HES6, HESX1, HEXA, HEXB, HEXD, HEXIM1, HEY1, HEY2, HEYL, HFE, HFM1,
HGF, HGFAC, HGH1, HGS, HGSNAT, HHAT, HHEX, HHIP, HHIPL2, HHLA1, HHLA2, HIBADH, HIBCH, HIC2, HID1, HIF1A, HIF1AN, HIF3A, HIGD1A, HIGD2A, HIGD2B, HIKESHI, HILPDA, HINFP, HINT1,
HINT2, HIP1, HIP1R, HIPK1, HIPK3, HIRA, HIRIP3, HIVEP1, HIVEP2, HIVEP3, HJURP, HJV, HK1, HK2, HLA-B, HLA-C, HLA-DMA, HLA-DMB, HLA-DOA, HLA-DOB, HLA-DPA1, HLA-DPB1, HLA-DQA2, HLA-DRA, HLA-DRB1,
HLA-F, HLA-G, HLCS, HLF, HLTF, HLX, HM13, HMBOX1, HMBS, HMCES, HMCN1, HMCN2, HMG20A, HMG20B, HMGB1, HMGB3, HMGCL, HMGCR, HMGCS1, HMGCS2, HMGN1, HMGN2, HMGN3, HMGN4, HMGN5,
HMGXB3, HMGXB4, HMMR, HMOX1, HMOX2, HMSD, HNF1B, HNF4A, HNF4G, HNMT, HNRNPA0, HNRNPA1, HNRNPA2B1, HNRNPA3, HNRNPAB, HNRNPC, HNRNPD, HNRNPDL, HNRNPH1, HNRNPH2, HNRNPH3, HNRNPK, HNRNPL, HNRNPLL, HNRNPM,
HNRNPR, HNRNPUL1, HNRNPUL2, HNRNPUL2-BSCL2, HOATZ, HOGA1, HOMER1, HOMER2, HOMER3, HOMEZ, HOOK1, HOOK2, HOXA1, HOXA10, HOXA11, HOXA13, HOXA3, HOXA4, HOXA6, HOXA7, HOXA9, HOXB2, HOXB3, HOXB6, HOXB7,
HOXB8, HOXB9, HOXC10, HOXC13, HOXC4, HOXC5, HOXC6, HOXC9, HOXD1, HOXD11, HOXD3, HOXD8, HP1BP3, HPCA, HPCAL1, HPCAL4, HPD, HPF1, HPGD, HPGDS, HPS1, HPS3, HPS4, HPS5, HPS6,
HPSE, HPX, HRAS, HRCT1, HRG, HRH1, HRK, HROB, HS1BP3, HS2ST1, HS3ST1, HS3ST3B1, HS3ST5, HS6ST1, HS6ST3, HSBP1, HSBP1L1, HSCB, HSD11B1L, HSD11B2, HSD17B1, HSD17B10, HSD17B11, HSD17B12, HSD17B14,
HSD17B2, HSD17B3, HSD17B4, HSD17B6, HSD17B7, HSD3B7, HSDL1, HSDL2, HSF1, HSF2, HSF4, HSH2D, HSP90AA1, HSP90AB1, HSP90B1, HSPA12A, HSPA14, HSPA1A, HSPA1B, HSPA2, HSPA4, HSPA4L, HSPA5, HSPA6, HSPA8,
HSPA9, HSPB1, HSPB6, HSPB8, HSPB9, HSPBAP1, HSPBP1, HSPD1, HSPE1, HSPE1-MOB4, HSPG2, HSPH1, HTATIP2, HTATSF1, HTD2, HTN1, HTR1B, HTR1E, HTR1F, HTR2A, HTR3A, HTR3B, HTR3D, HTR4, HTR6,
HTR7, HTRA2, HTT, HUS1, HUWE1, HVCN1, HYAL1, HYAL2, HYAL3, HYCC1, HYCC2, HYI, HYKK, HYLS1, HYOU1, HYPK, IAH1, IARS1, IARS2, IBA57, IBSP, IBTK, ICA1, ICA1L, ICAM1,
ICAM3, ICAM5, ICE1, ICE2, ICMT, ID2, ID3, IDE, IDH1, IDH2, IDH3A, IDH3B, IDH3G, IDI1, IDNK, IDS, IDUA, IER2, IER3IP1, IER5, IER5L, IFFO2, IFI16, IFI27, IFI27L1,
IFI27L2, IFI35, IFI44, IFI44L, IFI6, IFIH1, IFIT1, IFIT2, IFIT3, IFIT5, IFITM2, IFITM3, IFNAR1, IFNAR2, IFNB1, IFNGR1, IFNGR2, IFNL2, IFNL3, IFNLR1, IFRD1, IFRD2, IFT122, IFT140, IFT172,
IFT20, IFT22, IFT25, IFT27, IFT38, IFT43, IFT46, IFT52, IFT54, IFT56, IFT57, IFT70A, IFT70B, IFT74, IFT80, IFT88, IFTAP, IGDCC3, IGDCC4, IGF1, IGF1R, IGF2, IGF2BP1, IGF2BP2, IGF2BP3,
IGF2R, IGFBP2, IGFBP3, IGFBP6, IGFBP7, IGFL4, IGFLR1, IGFN1, IGHMBP2, IGLV1-36, IGLV1-40, IGLV1-44, IGLV1-47, IGLV11-55, IGLV2-33, IGLV3-19, IGLV3-21, IGLV3-32, IGLV4-3, IGLV6-57, IGLV9-49, IGSF11, IGSF3, IGSF8, IGSF9,
IGSF9B, IK, IKBIP, IKBKB, IKBKE, IKBKG, IKZF2, IKZF3, IKZF4, IKZF5, IL10RA, IL10RB, IL11, IL11RA, IL12A, IL12B, IL12RB2, IL13RA2, IL15, IL16, IL17RA, IL17RB, IL17RC, IL17RD, IL17RE,
IL18, IL18R1, IL19, IL1B, IL1R1, IL1R2, IL1RAP, IL1RN, IL20, IL20RA, IL21R, IL22RA1, IL23A, IL23R, IL31RA, IL34, IL36RN, IL4I1, IL4R, IL5, IL5RA, IL6, IL6R, IL6ST, IL7,
ILDR1, ILDR2, ILF3, ILK, ILKAP, ILRUN, IMMP1L, IMMP2L, IMMT, IMP3, IMP4, IMPA1, IMPA2, IMPACT, IMPDH1, IMPDH2, IMPG1, INAFM1, INAVA, INCA1, INCENP, INF2, ING2, ING3, ING4,
ING5, INHA, INHBA, INIP, INKA1, INKA2, INMT, INO80, INO80B, INO80B-WBP1, INO80C, INO80D, INO80E, INPP1, INPP4A, INPP4B, INPP5B, INPP5D, INPP5E, INPP5F, INPP5J, INPP5K, INPPL1, INSIG1, INSIG2,
INSL6, INSM2, INSR, INSRR, INSYN2B, INTS1, INTS10, INTS11, INTS12, INTS13, INTS14, INTS15, INTS2, INTS3, INTS4, INTS5, INTS6, INTS6L, INTS7, INTS8, INTS9, INTU, INVS, IP6K1, IP6K2,
IPCEF1, IPMK, IPO11, IPO13, IPO4, IPO5, IPO7, IPO8, IPO9, IPPK, IQANK1, IQCB1, IQCC, IQCE, IQCF1, IQCF2, IQCF3, IQCF6, IQCH, IQCK, IQCM, IQGAP1, IQGAP2, IQGAP3, IQSEC1,
IQSEC2, IQUB, IRAG1, IRAG2, IRAK4, IREB2, IRF1, IRF2, IRF2BP1, IRF2BPL, IRF3, IRF5, IRF7, IRF9, IRGM, IRGQ, IRS1, IRS2, IRX3, IRX4, IRX5, IRX6, ISCA1, ISCA2, ISCU,
ISG15, ISG20, ISG20L2, ISL1, ISL2, ISLR, ISLR2, ISM1, ISOC1, ISOC2, IST1, ISY1, ISYNA1, ITCH, ITFG1, ITFG2, ITGA1, ITGA10, ITGA11, ITGA2, ITGA2B, ITGA3, ITGA5, ITGA7, ITGA9,
ITGAE, ITGAL, ITGAM, ITGAX, ITGB1, ITGB1BP1, ITGB2, ITGB3, ITGB3BP, ITGB4, ITGB5, ITGB7, ITGB8, ITIH3, ITIH4, ITIH5, ITK, ITLN2, ITM2B, ITM2C, ITPA, ITPK1, ITPKA, ITPKB, ITPKC,
ITPR1, ITPR2, ITPR3, ITPRID2, ITPRIP, ITPRIPL1, ITSN1, ITSN2, IVD, IVNS1ABP, IWS1, IZUMO1, IZUMO4, JADE1, JADE2, JADE3, JAG1, JAG2, JAGN1, JAK1, JAK2, JAK3, JAKMIP3, JAM2, JAM3,
JARID2, JAZF1, JCAD, JCHAIN, JDP2, JHY, JKAMP, JMJD4, JMJD6, JMJD7, JMJD8, JMY, JOSD1, JOSD2, JPH1, JPH2, JPH3, JPT1, JPT2, JRK, JRKL, JTB, JUP, KALRN, KANK1,
KANK2, KANK3, KANSL1, KANSL1L, KANSL2, KANSL3, KANTR, KARS1, KASH5, KAT14, KAT2A, KAT2B, KAT5, KAT6A, KAT6B, KAT7, KAT8, KATNA1, KATNAL1, KATNAL2, KATNB1, KATNBL1, KATNIP, KAZALD1, KAZN,
KBTBD11, KBTBD2, KBTBD3, KBTBD4, KBTBD6, KBTBD7, KBTBD8, KCNA2, KCNA6, KCNAB1, KCNAB2, KCNB1, KCNC2, KCNC3, KCNC4, KCND2, KCNF1, KCNG3, KCNH1, KCNH2, KCNH3, KCNH4, KCNH6, KCNIP2, KCNIP3,
KCNIP4, KCNJ10, KCNJ11, KCNJ12, KCNJ2, KCNJ3, KCNJ5, KCNJ8, KCNK1, KCNK13, KCNK2, KCNK5, KCNK6, KCNK9, KCNMA1, KCNMB2, KCNMB3, KCNMB4, KCNN1, KCNN3, KCNN4, KCNQ1, KCNQ2, KCNQ4, KCNS3,
KCNT1, KCNT2, KCP, KCTD1, KCTD10, KCTD11, KCTD12, KCTD13, KCTD14, KCTD15, KCTD16, KCTD17, KCTD18, KCTD19, KCTD2, KCTD20, KCTD21, KCTD3, KCTD5, KCTD6, KCTD7, KCTD9, KDELR1, KDELR2, KDELR3,
KDF1, KDM1A, KDM1B, KDM2A, KDM2B, KDM3A, KDM3B, KDM4A, KDM4B, KDM4C, KDM4D, KDM5A, KDM5B, KDM5C, KDM6B, KDM7A, KDM8, KDR, KDSR, KEAP1, KGD4, KHDC1, KHDC1L, KHDC4, KHDRBS1,
KHDRBS3, KHK, KHNYN, KHSRP, KIAA0232, KIAA0319, KIAA0319L, KIAA0513, KIAA0586, KIAA0753, KIAA0825, KIAA0930, KIAA1143, KIAA1191, KIAA1217, KIAA1328, KIAA1586, KIAA1671, KIAA1755, KIAA1958, KIAA2012, KIAA2013, KICS2, KIDINS220, KIF11,
KIF12, KIF13A, KIF13B, KIF14, KIF15, KIF16B, KIF17, KIF18A, KIF18B, KIF1B, KIF1C, KIF20A, KIF20B, KIF21A, KIF21B, KIF22, KIF23, KIF26A, KIF26B, KIF2A, KIF2C, KIF3A, KIF3B, KIF3C, KIF4A,
KIF5A, KIF5B, KIF5C, KIF6, KIF9, KIFAP3, KIFBP, KIFC1, KIFC2, KIFC3, KIN, KIRREL1, KIRREL3, KISS1R, KITLG, KIZ, KLC1, KLC2, KLC3, KLC4, KLF10, KLF11, KLF13, KLF14, KLF15,
KLF16, KLF3, KLF4, KLF5, KLF7, KLF8, KLHDC1, KLHDC10, KLHDC2, KLHDC3, KLHDC4, KLHDC7A, KLHDC8B, KLHDC9, KLHL10, KLHL11, KLHL12, KLHL13, KLHL17, KLHL18, KLHL2, KLHL20, KLHL21, KLHL22, KLHL23,
KLHL24, KLHL25, KLHL26, KLHL27, KLHL28, KLHL3, KLHL30, KLHL31, KLHL32, KLHL35, KLHL36, KLHL41, KLHL42, KLHL5, KLHL6, KLHL7, KLHL8, KLHL9, KLK1, KLK10, KLK13, KLK4, KLK5, KLK6, KLK7,
KLK8, KLKB1, KLLN, KLRC1, KLRC2, KLRC4-KLRK1, KLRD1, KLRG1, KLRG2, KLRK1, KMO, KMT2C, KMT2D, KMT5A, KMT5B, KMT5C, KNDC1, KNG1, KNL1, KNOP1, KNSTRN, KNTC1, KPNA1, KPNA2, KPNA3,
KPNA4, KPNA5, KPNA6, KPNA7, KPNB1, KPTN, KRABD3, KRABD4, KRAS, KRCC1, KREMEN1, KREMEN2, KRI1, KRIT1, KRR1, KRT10, KRT10-AS1, KRT12, KRT15, KRT16, KRT18, KRT19, KRT20, KRT222, KRT23,
KRT27, KRT36, KRT39, KRT40, KRT5, KRT6B, KRT7, KRT8, KRT80, KRT86, KRTAP1-3, KRTAP1-4, KRTAP10-1, KRTAP12-2, KRTAP16-1, KRTAP2-3, KRTAP2-4, KRTAP3-1, KRTAP3-2, KRTAP3-3, KRTAP4-16, KRTAP4-3, KRTAP4-4, KRTAP5-3, KRTAP5-5,
KRTAP5-8, KRTAP9-6, KRTAP9-8, KRTAP9-9, KRTCAP2, KRTCAP3, KRTDAP, KSR1, KSR2, KTI12, KTN1, KXD1, KYAT1, KYAT3, KYNU, L1CAM, L2HGDH, L3HYPDH, L3MBTL1, L3MBTL2, L3MBTL3, LACTB, LACTB2, LACTBL1, LAGE3,
LAMA2, LAMA3, LAMA4, LAMA5, LAMB1, LAMB2, LAMB3, LAMC1, LAMC2, LAMC3, LAMP1, LAMP2, LAMP3, LAMTOR1, LAMTOR2, LAMTOR3, LAMTOR4, LAMTOR5, LANCL1, LANCL2, LANCL3, LAP3, LAPTM4A, LAPTM4B, LARGE1,
LARP1, LARP1B, LARP4, LARP4B, LARP6, LARP7, LARS1, LARS2, LASP1, LAT2, LATS1, LATS2, LBHD1, LBR, LBX2, LCA5, LCA5L, LCE1A, LCE1E, LCK, LCLAT1, LCMT1, LCMT2, LCN15, LCN2,
LCN8, LCNL1, LCOR, LCORL, LCP1, LCP2, LDAF1, LDAH, LDB1, LDB2, LDB3, LDHA, LDHB, LDHD, LDLRAD1, LDLRAD3, LDLRAD4, LDLRAP1, LECT2, LEF1, LEFTY1, LEFTY2, LEMD1, LEMD2, LEMD3,
LENG1, LENG8, LEO1, LEPR, LEPROT, LEPROTL1, LETM1, LETM2, LETMD1, LFNG, LGALS1, LGALS3, LGALS3BP, LGALS7, LGALS8, LGALSL, LGI1, LGI3, LGI4, LGMN, LGR4, LGR5, LGR6, LHB, LHFPL2,
LHFPL3, LHFPL5, LHFPL6, LHPP, LHX2, LHX4, LHX6, LHX9, LIAT1, LIG1, LIG3, LIG4, LIMA1, LIMCH1, LIMD1, LIMD2, LIMK1, LIMK2, LIMS1, LIMS2, LIN28A, LIN37, LIN52, LIN54, LIN7A,
LIN7B, LIN7C, LIN9, LINC02693, LINC02961, LINC03040, LINC03043, LINGO1, LINS1, LIPA, LIPC, LIPE, LIPG, LIPH, LIPT1, LIPT2, LITAF, LIX1, LIX1L, LLGL1, LLGL2, LLPH, LMAN1, LMAN1L, LMAN2,
LMAN2L, LMBR1, LMBR1L, LMBRD1, LMBRD2, LMCD1, LMF1, LMF2, LMLN, LMNA, LMNB1, LMNB2, LMNTD1, LMNTD2, LMO1, LMO2, LMO4, LMO7, LMO7DN, LMOD3, LMTK1, LMTK2, LMTK3, LMX1B, LNP1,
LNPEP, LNPK, LNX1, LNX2, LOC102723971, LOC441493, LOC645967, LOC730098, LONP1, LONP2, LONRF1, LONRF2, LONRF3, LOXHD1, LOXL2, LOXL3, LOXL4, LPAR1, LPAR2, LPAR3, LPAR5, LPCAT1, LPCAT2, LPCAT3, LPCAT4,
LPGAT1, LPIN1, LPIN2, LPIN3, LPL, LPP, LPXN, LRAT, LRATD2, LRBA, LRCH1, LRCH2, LRCH3, LRCH4, LRFN2, LRFN4, LRGUK, LRIF1, LRIG1, LRIG2, LRIG3, LRMDA, LRP1, LRP10, LRP11,
LRP12, LRP1B, LRP2, LRP2BP, LRP3, LRP4, LRP5, LRP6, LRP8, LRPAP1, LRPPRC, LRR1, LRRC1, LRRC10B, LRRC14, LRRC15, LRRC17, LRRC20, LRRC23, LRRC28, LRRC32, LRRC34, LRRC36, LRRC37A3, LRRC37B,
LRRC40, LRRC42, LRRC45, LRRC46, LRRC47, LRRC49, LRRC4B, LRRC56, LRRC57, LRRC58, LRRC59, LRRC71, LRRC74B, LRRC75A, LRRC75B, LRRC8A, LRRC8C, LRRC8D, LRRC8E, LRRC9, LRRD1, LRRFIP1, LRRFIP2, LRRIQ1, LRRIQ3,
LRRIQ4, LRRK2, LRRN2, LRRN4, LRRTM3, LRSAM1, LRTM2, LRTOMT, LRWD1, LSG1, LSM1, LSM10, LSM11, LSM12, LSM14A, LSM14B, LSM2, LSM3, LSM4, LSM5, LSM6, LSM7, LSM8, LSP1, LSR,
LSS, LST1, LTA4H, LTAP1, LTBP1, LTBP2, LTBP3, LTBP4, LTBR, LTK, LTN1, LTO1, LTV1, LUC7L, LUC7L2, LUC7L3, LUM, LURAP1L, LUZP1, LVRN, LY6G5C, LY6G6E, LY6H, LY6K, LY96,
LYL1, LYN, LYNX1, LYPD1, LYPD3, LYPD4, LYPD5, LYPD6, LYPD6B, LYPLA1, LYPLA2, LYPLAL1, LYRM2, LYRM4, LYRM7, LYRM9, LYSET, LYSMD1, LYSMD2, LYSMD3, LYSMD4, LYST, LYZL4, LZIC, LZTFL1,
LZTR1, LZTS1, LZTS2, LZTS3, M1AP, M6PR, MACC1, MACF1, MACIR, MACO1, MACROD1, MACROD2, MACROH2A1, MACROH2A2, MAD1L1, MAD2L1, MAD2L1BP, MAD2L2, MADCAM1, MADD, MAEL, MAF1, MAFA, MAFF, MAFG,
MAFK, MAGED1, MAGED2, MAGEE1, MAGEF1, MAGI1, MAGI2, MAGI3, MAGIX, MAGOH, MAGOHB, MAIP1, MAK, MAK16, MAL2, MALL, MALSU1, MALT1, MAML1, MAML2, MAML3, MAMLD1, MAMSTR, MAN1A2, MAN1B1,
MAN1C1, MAN2A1, MAN2A2, MAN2B1, MAN2B2, MAN2C1, MANBA, MANBAL, MANEA, MANEAL, MANF, MANSC1, MAOA, MAOB, MAP1B, MAP1LC3B, MAP1LC3C, MAP1S, MAP2, MAP2K1, MAP2K2, MAP2K3, MAP2K4, MAP2K5, MAP2K6,
MAP2K7, MAP3K10, MAP3K12, MAP3K13, MAP3K19, MAP3K2, MAP3K20, MAP3K21, MAP3K3, MAP3K4, MAP3K5, MAP3K6, MAP3K7, MAP3K7CL, MAP3K8, MAP3K9, MAP4, MAP4K1, MAP4K2, MAP4K3, MAP4K4, MAP4K5, MAP6D1, MAP7, MAP7D1,
MAP7D2, MAP7D3, MAPDA, MAPK1, MAPK10, MAPK11, MAPK12, MAPK13, MAPK14, MAPK15, MAPK3, MAPK4, MAPK6, MAPK7, MAPK8, MAPK8IP2, MAPK9, MAPKAP1, MAPKAPK2, MAPKAPK3, MAPKAPK5, MAPKBP1, MAPRE1, MAPRE2, MAPT,
MARCHF1, MARCHF10, MARCHF2, MARCHF3, MARCHF4, MARCHF5, MARCHF6, MARCHF7, MARCHF8, MARCHF9, MARCKS, MARCKSL1, MARF1, MARK1, MARK2, MARK3, MARK4, MARS1, MARS2, MARVELD1, MARVELD2, MARVELD3, MASP2, MAST2, MAST3,
MAST4, MASTL, MAT1A, MAT2A, MAT2B, MATCAP1, MATCAP2, MATN2, MATN4, MATR3, MAU2, MAVS, MAX, MAZ, MB, MB21D2, MBD1, MBD2, MBD3, MBD3L1, MBD4, MBD5, MBD6, MBIP, MBLAC2,
MBNL1, MBNL2, MBNL3, MBOAT1, MBOAT2, MBOAT7, MBP, MBTD1, MBTPS1, MBTPS2, MC1R, MC3R, MC4R, MC5R, MCAM, MCAT, MCC, MCCC1, MCCC2, MCEE, MCF2L, MCFD2, MCHR2, MCIDAS, MCM10,
MCM2, MCM3AP, MCM4, MCM5, MCM6, MCM7, MCM8, MCM9, MCMBP, MCMDC2, MCOLN1, MCOLN2, MCOLN3, MCPH1, MCRIP1, MCRIP2, MCRS1, MCTP1, MCTP2, MCU, MCUB, MCUR1, MDC1, MDFI, MDFIC,
MDGA1, MDH1, MDH1B, MDH2, MDK, MDM4, MDN1, MDP1, ME1, ME2, ME3, MEA1, MEAF6, MEAK7, MECOM, MECP2, MECR, MED1, MED10, MED11, MED12, MED12L, MED13, MED14, MED15,
MED16, MED17, MED18, MED19, MED20, MED21, MED22, MED23, MED24, MED25, MED26, MED27, MED28, MED29, MED30, MED4, MED6, MED7, MED8, MED9, MEF2A, MEF2B, MEF2C, MEF2D, MEGF10,
MEGF11, MEGF6, MEGF8, MEGF9, MEI1, MEIG1, MEIOB, MEIS2, MELTF, MEN1, MEOX1, MEPCE, MEPE, MERTK, MESD, MESP1, MESP2, MEST, METAP1, METAP1D, METAP2, METRN, METRNL, METTL1, METTL13,
METTL14, METTL15, METTL16, METTL17, METTL18, METTL21A, METTL22, METTL23, METTL25, METTL25B, METTL26, METTL27, METTL2A, METTL2B, METTL3, METTL4, METTL5, METTL6, METTL8, METTL9, MEX3A, MEX3B, MEX3C, MEX3D, MFAP2,
MFAP3, MFAP3L, MFAP5, MFF, MFGE8, MFHAS1, MFN1, MFN2, MFNG, MFSD1, MFSD11, MFSD12, MFSD2A, MFSD6, MFSD8, MGA, MGAT1, MGAT2, MGAT3, MGAT4A, MGAT4B, MGAT4C, MGAT4D, MGAT5, MGAT5B,
MGLL, MGME1, MGMT, MGP, MGRN1, MGST1, MGST2, MGST3, MIA2, MIA3, MIB1, MIB2, MICAL2, MICAL3, MICALL1, MICALL2, MICB, MICOS10, MICOS10-NBL1, MICOS13, MICU1, MICU2, MICU3, MID1IP1, MID2,
MIDEAS, MIDN, MIEF1, MIEF2, MIEN1, MIER1, MIER2, MIER3, MIF, MIF4GD, MIGA1, MIGA2, MILR1, MIMS1, MIMS2, MINDY1, MINDY2, MINDY3, MINDY4, MINK1, MINPP1, MIOS, MIPEP, MIPOL1, MIR1915HG,
MIR9-1HG, MIS12, MIS18A, MIS18BP1, MISO1, MISP, MISP3, MITD1, MITF, MIX23, MKI67, MKKS, MKLN1, MKNK1, MKNK2, MKRN1, MKRN2, MKRN3, MKS1, MKX, MLEC, MLF1, MLF2, MLH1, MLIP,
MLLT1, MLLT10, MLLT3, MLLT6, MLPH, MLST8, MLX, MLXIP, MLXIPL, MLYCD, MMAA, MMAB, MMACHC, MMADHC, MMD, MME, MMEL1, MMGT1, MMP10, MMP11, MMP12, MMP13, MMP15, MMP16, MMP17,
MMP19, MMP2, MMP20, MMP25, MMP26, MMP27, MMP28, MMP3, MMP7, MMP9, MMRN1, MMRN2, MMS19, MMS22L, MMUT, MN1, MNAT1, MND1, MNMIP1, MNT, MNX1, MOAP1, MOB1A, MOB1B, MOB3A,
MOB3B, MOB3C, MOB4, MOBP, MOCOS, MOCS1, MOCS2, MOCS3, MOGAT3, MOGS, MOK, MON1A, MON1B, MON2, MORC3, MORC4, MORF4L1, MORF4L2, MORN2, MORN3, MORN4, MORN5, MOSMO, MOSPD1, MOSPD2,
MOSPD3, MOV10, MOV10L1, MOXD1, MPC1, MPC2, MPDU1, MPHOSPH10, MPHOSPH6, MPHOSPH8, MPHOSPH9, MPI, MPIG6B, MPLKIP, MPND, MPP1, MPP2, MPP3, MPP7, MPPE1, MPRIP, MPST, MPV17, MPV17L2, MPZ,
MPZL1, MPZL2, MPZL3, MR1, MRAP2, MRAS, MRC1, MRE11, MREG, MRFAP1, MRFAP1L1, MRGBP, MRGPRD, MRGPRF, MRI1, MRLN, MRM1, MRM2, MRM3, MRNIP, MRO, MROH1, MROH5, MROH6, MROH7,
MROH8, MRPL1, MRPL10, MRPL11, MRPL13, MRPL14, MRPL15, MRPL16, MRPL17, MRPL18, MRPL19, MRPL2, MRPL20, MRPL21, MRPL22, MRPL24, MRPL27, MRPL3, MRPL30, MRPL32, MRPL34, MRPL35, MRPL36, MRPL37, MRPL38
